positive regulation of glucose metabolic process
Homo sapiens, Harmonizome dataset GO Biological Process Annotations 2023

Any process that increases the rate, frequency or extent of glucose metabolism. Glucose metabolic processes are the chemical reactions and pathways involving glucose, the aldohexose gluco-hexose. (Gene Ontology, GO_0010907)

Link: http://amigo.geneontology.org/amigo/term/GO_0010907
Set type: biological process
Association: gene-biological process associations from curated gene annotations
Measurement: association by literature curation

Genes (16):
ACTN3 AKT1 AKT2 ARPP19 DDB1 FOXO1 GPLD1 IRS1 IRS2 NNMT PMAIP1 PPARGC1A PTPN2 SIRT1 SIRT7 SLC45A3
